# NSC 10kb 1e-5

Organism: Homo sapiens
Source: Enrichr library Enrichr Users Contributed Lists 2020
Set type: gene lists contributed by users
Resource: https://maayanlab.cloud/Enrichr

Genes (1618):
ABCB9, ABCD1, ABCD3, ABCD4, ABCF3, ABHD17A, ABHD4, ABHD8, ABRAXAS1, ABTB2, ACADM, ACADS, ACADVL, ACAP1, ACAP2, ACAP3, ACBD6, ACO1, ACOT9, ACSS2, ACSS3, ACTG1, ACTL6A, ACTR1A, ADAMTS1,
ADAMTS10, ADCYAP1R1, ADGB, ADIPOR1, ADM, ADPGK, ADSS2, AEBP1, AFAP1, AFF2, AFG3L2, AGRN, AGTPBP1, AHNAK, AIP, AK7, AK9, AKAP1, AKAP13, AKAP8L, AKNA, AKR1A1, AKR7A2, AKR7A3, AKR7L,
AKT1, ALDH16A1, ALDH6A1, ALG10, ALG10B, ALG11, ALG12, ALG9, ALK, ALKBH6, AMDHD2, ANAPC16, ANAPC4, ANKMY1, ANKRD10, ANKRD27, ANKRD33, ANKRD49, ANKRD65, ANKRD9, ANO10, ANO8, ANTKMT, ANXA11, ANXA7,
AP3D1, AP3M1, AP5B1, APAF1, APEH, APH1B, APIP, APRT, ARCN1, ARHGAP12, ARHGAP26, ARHGAP29, ARHGAP35, ARHGAP8, ARHGEF19, ARID3A, ARID3B, ARID3C, ARID4B, ARL10, ARL5B, ARL6IP4, ARMC7, ARMC8, ARMCX6,
ARPC1B, ARRB2, ARRDC3, ARRDC4, ARRDC5, ARSA, ASPHD1, ATAD3A, ATAD3B, ATAD3C, ATAT1, ATF3, ATF7IP, ATF7IP2, ATG2B, ATG4D, ATG7, ATP13A1, ATP13A3, ATP5ME, ATP6AP1L, ATP6V0C, ATP6V0D1, ATP7B, ATP8B3,
ATPAF2, ATRAID, ATRN, ATXN2L, ATXN7L3, AVL9, AXIN1, AZIN1, B4GALT1, B4GALT3, B9D2, BAG3, BAIAP2L1, BARD1, BBS9, BCAP31, BCL2L12, BCL2L2, BCL3, BCO2, BICRA, BLOC1S1, BLOC1S3, BLVRB, BLZF1,
BMP8A, BMP8B, BORA, BPHL, BRAT1, BRCC3, BRD2, BRD3, BRD7, BRF1, BRI3, BROX, BRPF1, BRSK1, BSCL2, BZW1, BZW2, C1QL1, C5, CACFD1, CACHD1, CACNB2, CACTIN, CAD, CADM2,
CALCOCO2, CARM1, CARS2, CASC3, CASKIN2, CASP8AP2, CATSPERE, CATSPERH, CBARP, CBLB, CBLN1, CBX1, CC2D1B, CCDC112, CCDC120, CCDC136, CCDC14, CCDC166, CCDC183, CCDC25, CCDC3, CCDC60, CCDC85B, CCL25, CCNB1,
CCND3, CCNE1, CCNG2, CCT2, CD19, CD99L2, CDADC1, CDC42BPB, CDC42BPG, CDCA2, CDH15, CDHR2, CDHR4, CDK16, CDK17, CDKL5, CDKN2D, CDS1, CDYL, CELF3, CELF6, CELSR1, CELSR3, CEND1, CENPO,
CEP131, CEP19, CEP63, CEP70, CEP85L, CEP95, CERCAM, CERS4, CFAP221, CFAP300, CFL1, CGB1, CGB2, CGB3, CGB5, CGB7, CGB8, CGN, CGREF1, CHAT, CHCHD10, CHD6, CHKA, CHMP5, CHRAC1,
CHST15, CHTF18, CHTOP, CIC, CIRBP, CKMT1A, CKMT1B, CKS2, CLBA1, CLCN6, CLCNKA, CLCNKB, CLDN19, CLDN6, CLIC4, CLOCK, CLTB, CMC1, CMC2, CMIP, CNGA1, CNGA4, CNKSR3, CNNM2, CNOT4,
CNOT9, CNPPD1, CNTNAP1, COA7, COG2, COL18A1, COL4A1, COL6A1, COMMD1, COPB2, COQ10A, COQ8B, CORO1B, CORO2B, CORO6, COX5B, COX7A2L, COX7B, COX7C, CPD, CPNE2, CPNE3, CPS1, CR1, CR1L,
CRAMP1, CRAT, CRB2, CREB5, CREBBP, CRELD1, CRELD2, CREM, CROCC, CRTC2, CRYZL1, CSRNP1, CSTF3, CTBS, CTC1, CTDSP2, CTNNBIP1, CTPS1, CTRL, CTSC, CTTN, CTTNBP2NL, CTXN1, CUL3, CWC15,
CYB5D1, CYB5R1, CYBC1, CYLD, CYP11A1, CYP1A1, CYSRT1, CYTH2, DAZAP1, DBIL5P, DCAF12, DCAF4, DCAF4L1, DCAF4L2, DCAF8, DCLRE1B, DCP2, DCUN1D5, DDA1, DDAH2, DDI2, DDRGK1, DDX11, DDX11L8, DDX12P,
DDX27, DENND1A, DENND3, DEPDC5, DEPTOR, DERL3, DESI1, DESI2, DGAT1, DGCR2, DGKD, DGKE, DGKQ, DHCR7, DHRS1, DHX37, DHX9, DIPK1B, DKC1, DKKL1, DLAT, DLC1, DLG1, DLG3, DMAC2L,
DMC1, DMWD, DNAH9, DNAJA2, DNAJB1, DNAJB6, DNAJC1, DNAJC16, DNAJC3, DNAJC30, DNAJC7, DNALI1, DOHH, DOLK, DOP1B, DPAGT1, DPF1, DRC10, DRC3, DRC9, DRD2, DTD2, DTNB, DTNBP1, DUSP10,
DUSP28, DUSP5, DUSP7, DYNC1LI1, ECE1, ECI2, EEF1A2, EEF1AKMT3, EEF1E1, EEF2KMT, EEPD1, EFCAB6, EFEMP2, EFHB, EFHC1, EFNB1, EFTUD2, EGR1, EHMT2, EIF1AD, EIF1AX, EIF1AY, EIF2AK1, EIF2B3, EIF3B,
EIF3K, EIF3L, EIF4B, EIF4EBP2, ELOVL5, EMC2, EMC9, EMD, EML3, EML6, EMP3, EMX1, ENGASE, ENKUR, ENO2, EP300, EPHA7, EPHB3, EPOR, EPS15L1, ERGIC2, ERICH2, ERICH4, ERN1, ERP29,
ESRRA, ETFB, ETFDH, ETFRF1, ETS1, ETV1, EVI5L, EVL, EXOC1, F8A1, F8A2, F8A3, FAF1, FAM120C, FAM161B, FAM162A, FAM174C, FAM217B, FAM219A, FAM221B, FAM241A, FAM53A, FAM86B1, FAM86B2, FANCE,
FANCM, FBN2, FBRS, FBXL12, FBXL15, FBXL19, FBXO22, FDX1, FDXACB1, FEM1C, FER1L4, FGF22, FGFR3, FHAD1, FHOD3, FICD, FIZ1, FKBP3, FLOT1, FLYWCH2, FN3KRP, FNIP1, FOXB1, FOXD3, FOXN4,
FOXO6, FOXQ1, FOXRED2, FRS2, FUT2, FUT2BP, FXYD7, FYTTD1, GABARAPL2, GAL3ST3, GAL3ST4, GALNT9, GALT, GANAB, GART, GAS7, GATA3, GBF1, GCC1, GCDH, GCHFR, GCSH, GDF5, GFOD2, GFPT2,
GGA1, GGA3, GGN, GHITM, GHR, GID4, GID8, GIGYF2, GIPC1, GLB1L, GLB1L2, GLCE, GLIS2, GLMN, GLRX3, GLT8D2, GM2A, GMCL1, GMCL2, GMDS, GMPPA, GNA11, GNAT2, GNB2, GNG14,
GNG7, GNL3L, GNPNAT1, GNS, GOLGA2, GOLGA3, GOLGA7, GON4L, GPAM, GPBP1, GPC2, GPHRA, GPHRB, GPR108, GPR137, GPR20, GPRIN1, GPSM1, GRINA, GRPEL1, GRTP1, GSG1, GSS, GSTO2, GTF2F2,
GTF2H5, GTPBP3, GUSB, GYS1, GZF1, HABP4, HACL1, HADH, HAGHL, HAND1, HAUS3, HAUS7, HBA1, HBA2, HCFC1R1, HCN2, HCN3, HCST, HDGFL2, HDLBP, HELB, HEMK1, HEXD, HEXIM2, HEY2,
HGS, HHIPL1, HIC1, HIC2, HIGD2A, HIGD2B, HINFP, HINT1, HINT2, HIP1, HLF, HMGA1, HMGN1, HMGN2, HMGXB3, HMX1, HNRNPA3, HNRNPF, HNRNPL, HNRNPUL2, HS3ST6, HSD11B2, HSD17B8, HSF4, HSP90B1,
HSP90B2P, HSPB7, HSPB9, HSPE1, HTT, HYPK, IARS2, IBA57, ID3, IDH1, IDH2, IER3, IFRD1, IFT25, IFT81, IGF1R, IK, IKZF5, IL11RA, IL25, IL4I1, IMPDH1, ING1, INHBC, INIP,
INKA1, INO80E, INPP5A, INSIG1, INSL3, INSM2, INSYN1, INTS6, IQCN, IQGAP1, IQSEC1, IQUB, IRS4, IRX1, IRX5, ISCA1, ITFG1, ITFG2, ITM2B, ITPA, ITPKA, JUND, JUP, KANSL1L, KAT7,
KATNAL2, KCNA4, KCNC3, KCNC4, KCNG3, KCNH7, KCNJ10, KCNK13, KCNK4, KCTD15, KCTD5, KCTD8, KCTD9, KDELR1, KDM3A, KDM6B, KIAA1958, KIAA2013, KIF13B, KIF15, KIF18A, KIF3C, KIF5A, KLC2, KLC4,
KLF10, KLF11, KLF12, KLF13, KLF16, KLF7, KLHL26, KLHL5, KMT2B, KREMEN1, KRI1, KYAT3, L3HYPDH, L3MBTL1, LAMP2, LARP1B, LARP7, LBH, LCN8, LDHB, LDOC1, LEMD2, LETM2, LFNG, LGI4,
LHB, LHFPL5, LIG1, LIMK1, LIMS1, LIN37, LIN7B, LIPI, LMAN1, LMBR1, LMNTD2, LNPEP, LPCAT3, LPCAT4, LPIN1, LRIF1, LRRC10B, LRRC14, LRRC23, LRRC27, LRRC28, LRRC3, LRRC42, LRRC45, LRRCC1,
LRTOMT, LSM12, LSM2, LSM3, LSS, LUC7L, LUZP1, LY6G6C, LYPD3, LYRM1, LYSMD3, M1AP, MACROD2, MADD, MAF1, MAFA, MAGI3, MAGIX, MAMDC4, MAN1A1, MAN2B1, MANSC1, MAP1A, MAP1LC3A, MAP1LC3B,
MAP1LC3B2, MAP3K13, MAP4K2, MAPK8, MAPKAPK2, MAPKAPK3, MAPKBP1, MARCHF3, MARF1, MAST1, MBD6, MBLAC2, MBOAT7, MBTPS1, MCC, MCEE, MEA1, MED28, MED31, MEI1, MEIS3, MEIS3P1, MEIS3P2, METRN, METTL16,
METTL26, METTL27, METTL8, MFN2, MGAT1, MGMT, MGST3, MIA3, MICOS13, MIEN1, MIER1, MIER2, MIMS2, MINDY1, MIR1179, MIR149, MIR192, MIR194-2, MIR199B, MIR210, MIR219A1, MIR3154, MIR378A, MIR424, MIR450A1,
MIR450A2, MIR450B, MIR503, MIR542, MIR664B, MIR671, MIR7-1, MIR7-2, MKLN1, MKNK1, MKNK2, MKRN1, MKRN4P, MLEC, MLXIPL, MMACHC, MMD, MMGT1, MMP14, MMP19, MMS19, MNT, MOB3A, MORN1, MOSPD3,
MPLKIP, MPP2, MROH1, MRPL34, MRPL49, MRPL52, MRPL55, MRPS14, MRPS18B, MRPS24, MRPS9, MSH5, MTCH2, MTDH, MTFMT, MTHFD2L, MTMR3, MVB12A, MYADM, MYBL2, MYBPC2, MYDGF, MYH9, MYL6, MYL9,
MYO9B, N4BP3, NABP2, NAP1L3, NARS2, NATD1, NBEAL1, NCAN, NCAPD2, NCAPH2, NCBP3, NCOA6, NCOA7, NCOR2, NDEL1, NDOR1, NDUFA11, NDUFAF3, NDUFB8, NDUFC1, NEAT1, NEIL2, NET1, NEURL4, NFATC1,
NFE2L2, NFKBIE, NFRKB, NGLY1, NHEJ1, NIFK, NINL, NIPAL4, NISCH, NKTR, NKX2-3, NKX6-1, NLGN2, NLK, NMB, NMRAL1, NMT1, NOL3, NOL7, NOP16, NOP58, NOSIP, NPC2, NPHP3, NPHS1,
NR4A1, NR6A1, NRARP, NRDC, NRDE2, NRIP3, NRSN1, NSUN6, NT5DC2, NT5DC3, NT5E, NTN1, NTN3, NUB1, NUCLEOLIN, NUDT1, NUDT18, NUDT4, NUDT6, NUDT7, NUDT8, NUP62, NUP93, NXF1, NXNL1,
NXPH4, NYX, OARD1, OCEL1, OGFOD2, ONECUT2, OR52K1, OR52K2, ORAI2, OSBPL9, OSGIN1, OTULINL, PABPC1, PABPC3, PAICS, PAK5, PALLD, PALM3, PAOX, PAPSS1, PAQR4, PARD6A, PARN, PARP3, PAX9,
PAXX, PCBP3, PCDH19, PCGF3, PCTP, PDCD2L, PDE4C, PDE4D, PDHA1, PDPR, PDRG1, PDXK, PEAK1, PEG3, PELI1, PELP1, PEPD, PER1, PER3, PEX10, PEX11G, PEX5, PFKFB1, PFN1, PGAP2,
PGRMC2, PHAX, PHC2, PHF13, PHF20L1, PHOX2A, PHPT1, PHRF1, PI4K2B, PI4KB, PIAS3, PIF1, PIGN, PIGV, PIK3CD, PIM2, PIM3, PINLYP, PIP5K1C, PITRM1, PJA2, PJVK, PKD1, PKN2, PKNOX1,
PLA2G12A, PLAG1, PLCD1, PLCD3, PLCG1, PLEC, PLEKHA3, PLEKHB1, PLEKHG6, PLEKHO2, PLIN5, PLOD3, PLPPR2, PMM1, PNPLA7, POLD1, POLM, POLN, POLR1C, POLR2D, POLR2G, POLR2I, POLR3H, POMT2, PPARA,
PPARGC1B, PPFIA3, PPIL2, PPM1M, PPP1R12B, PPP1R13B, PPP1R16A, PPP1R26, PPP1R37, PPP2R5B, PPP3R1, PPP4R4, PPP6R2, PQBP1, PRDX3, PRDX5, PRDX6, PRELID3A, PRKD2, PRKN, PRKRA, PRMT3, PRPF38A, PRPSAP2, PRR13,
PRR5, PRRG3, PRSS53, PRSS57, PSEN1, PSENEN, PSMB8, PSMC3, PSMC5, PSMC6, PSMD13, PSME1, PSME2, PSMG1, PSMG4, PSRC1, PTCH2, PTDSS2, PTEN, PTGER3, PTGES2, PTGR2, PTOV1, PTPN2, PTPRCAP,
PTTG1, PTTG2, PTTG3P, PXMP2, PYCR3, PYGB, PYY, PYY3, QTGAL, RAB11A, RAB11B-AS1, RAB11FIP2, RAB21, RAB22A, RAB24, RAB28, RAB36, RAB39A, RAB3A, RAB3IP, RAB6A, RAB6C, RAB6D, RAB8A, RAB9A,
RABEP1, RABEPK, RABL3, RAC3, RAD21L1, RAD23A, RAD23B, RAD52, RAD54L, RADIL, RALGDS, RALY, RAN, RANBP17, RAP1B, RAP1BL, RAP2B, RASA1, RASA4, RASA4B, RAX, RBBP7, RBCK1, RBFA, RBFOX2,
RBKS, RBM11, RBM19, RBM48, RBMX, RBPMS2, RCC1L, RCHY1, RCOR2, RDH12, RDH5, RECQL4, REL, RELB, RELL2, RER1, RET, REXO1, RFESD, RFT1, RFX1, RFX2, RFXANK, RGL3, RGS2,
RGS9BP, RHBDD3, RHBDF2, RHCE, RHD, RHEB, RHOT2, RIC8A, RIMS2, RING1, RINT1, RIOK2, RIPPLY3, RIT1, RMRP, RNASEK, RND2, RNF114, RNF121, RNF125, RNF126, RNF207, RNF215, RNF224, RNF227,
RNF31, RNF34, RNF38, RNH1, RNPEPL1, ROCK1, RPGR, RPL22, RPL23A, RPL27A, RPL36, RPLP2, RPP25L, RPUSD3, RRAS2, RSRC2, RTL6, RTL8A, RTL8B, RTL8C, RTN2, RTN4, RUNDC3B, RUSC1, RWDD2A,
SAMD10, SAMD4B, SAMD8, SAMHD1, SAMTOR, SAP30, SARAF, SBNO2, SCAF1, SCARB1, SCFD1, SCLT1, SCLY, SCPEP1, SCRT1, SCUBE1, SCYL1, SDHAF4, SDHC, SEC14L1, SECISBP2, SELENOF, SELENOV, SEMA3B, SENP1,
SENP8, SEPTIN10, SEPTIN6, SEPTIN9, SERF2, SERPINF1, SET, SETD1A, SETDB1, SETSIP, SETX, SF3B2, SF3B6, SGMS1-AS1, SH2B3, SH3BP4, SH3KBP1, SHARPIN, SHC1, SHF, SHPK, SHPRH, SHROOM2, SIAE, SIAH1,
SIGMAR1, SIPA1, SIT1, SLAIN1, SLAIN2, SLC12A9, SLC16A10, SLC16A8, SLC18A3, SLC1A5, SLC23A3, SLC25A1, SLC25A11, SLC25A16, SLC25A20, SLC25A22, SLC25A25, SLC25A33, SLC25A40, SLC25A42, SLC25A5, SLC25A53, SLC26A11, SLC26A6, SLC30A1,
SLC33A2, SLC34A3, SLC35A2, SLC35E2A, SLC35E2B, SLC37A4, SLC38A12, SLC39A1, SLC39A5, SLC44A2, SLC45A3, SLC51A, SLC9A6, SLCO4A1, SLF2, SMARCA4, SMIM1, SMIM14, SMIM20, SMNDC1, SNAI1, SNAP25, SNED1, SNHG18, SNORD123,
SNORD82, SNRNP48, SNRPC, SNRPD2, SNRPD3, SNTA1, SNTB2, SNX18, SNX24, SNX6, SORD, SOX12, SOX2, SP2, SP9, SPACDR, SPAG5, SPAG8, SPATA2L, SPATA6, SPCS3, SPDYA, SPG7, SPRED3, SPRYD7,
SRD5A1, SRMS, SRP54, SRRM4, ST6GAL1, ST6GALNAC4, STAC2, STK3, STK32C, STOX1, STPG3, STUB1, STX2, STX6, STXBP1, STYX, SUB1, SUCLA2, SUFU, SUGP2, SULT6B1, SUN1, SUSD3, SYCE3, SYNE4,
SYNGR2, SYNGR4, SYNJ1, SYNRG, SYS1, SYT14, SYT2, SYT9, SYTL3, TAFA3, TANGO2, TAP1, TARDBP, TARS3, TASOR, TBC1D10A, TBC1D10B, TBC1D13, TBC1D17, TBC1D24, TBCC, TBCD, TBL2, TBX2, TBX20,
TC2N, TCF4, TCF7, TCF7L2, TCP1, TCP11L2, TDRD1, TDRP, TEAD2, TEAD3, TECPR2, TECR, TELO2, TENT5C, TESK1, TEX46, TFAM, TGFB3, TGFBR1, TGIF2, THAP3, THOP1, TIGD2, TIMM10B, TIMMDC1,
TIPARP, TIPE1, TIPE2, TJAP1, TJP1, TK1, TKT, TLE2, TLX2, TMC6, TMCO6, TMEM141, TMEM14B, TMEM14C, TMEM14DP, TMEM14EP, TMEM151B, TMEM184C, TMEM185B, TMEM200A, TMEM221, TMEM231, TMEM259, TMEM38B, TMEM64,
TMEM79, TMEM86A, TMEM87B, TMEM97, TMEM9B, TMIE, TMUB2, TMX1, TNFRSF9, TNIK, TNKS, TNNI3, TOB2, TOM1L1, TOMM34, TOMM70, TOMT, TOR2A, TOX4, TPCN2, TPM1, TPPP2, TPR, TPST2, TPTE,
TPTE2, TRIM11, TRIM2, TRIM28, TRIM41, TRIM62, TRIM8, TRIO, TRIOBP, TRIP10, TRMT1, TRMT61A, TRPC1, TRRAP, TSC1, TSC22D2, TSEN54, TSN, TSPAN11, TSTD3P, TTC38, TTC4, TTC7A, TTLL9, TUBA4A,
TUBGCP2, TUBGCP4, TULP2, TUSC3, TUT4, TVP23B, TVP23C, TVP23C-CDRT4, TXNIP, TYW1, TYW1B, UBA3, UBAC1, UBALD1, UBE2I, UBE2O, UBE2W, UBIAD1, UBN1, UFD1, UGP2, UHMK1, ULK1, UNC119B, UQCRB,
UQCRFS1, UQCRFS1P1, USP2, USP37, USP8, UTP15, UTP6, VAPB, VASN, VHL, VKORC1L1, VPS11, VPS26A, VPS37A, VPS53, VWCE, WASF1, WDFY2, WDR44, WDR5, WDR62, WDR73, WDR81, WDR82, WDR91,
WDR97, WEE1, WIZ, WWP1, XKR6, XPO5, XXYLT1, YME1L1, YPEL1, YWHAE, YY1AP1, ZBED4, ZBTB14, ZBTB26, ZBTB3, ZBTB35, ZBTB40, ZBTB42, ZBTB44, ZBTB49, ZC3H12A, ZC3H4, ZC3H6, ZDHHC20, ZFAND1,
ZFP36L2, ZKSCAN3, ZKSCAN4, ZKSCAN5, ZMIZ1, ZNF117, ZNF274, ZNF275, ZNF3, ZNF322, ZNF335, ZNF358, ZNF382, ZNF408, ZNF429, ZNF488, ZNF490, ZNF507, ZNF512, ZNF526, ZNF557, ZNF558, ZNF579, ZNF595, ZNF641,
ZNF670, ZNF708, ZNF716, ZNF718, ZNF726, ZNF728, ZNF732, ZNF764, ZNF784, ZNF821, ZNF865, ZNF880, ZNF90, ZNFX1, ZP3, ZRANB3, ZSCAN10, ZSWIM6
